acute myeloid leukemia
Homo sapiens, Harmonizome dataset DISEASES Text-mining Gene-Disease Association Evidence Scores

A myeloid leukemia that is characterized by the rapid growth of abnormal white blood cells that accumulate in the bone marrow and interfere with the production of normal blood cells. (Human Disease Ontology, DOID_9119)

Set type: disease
Association: gene-disease associations from automated text-mining of biomedical literature
Measurement: association by text-mining

Genes (856):
FLT3 NPM1 CD33 CD34 FER RUNX1 MYH11 RUNX1T1 NUP98 WT1 CD7 BAALC DNMT3A IDH1 HOXA9 TET2 HOXD9 CSF2 IDH2 RARA CR1 MEIS1 ASXL1 MPO IL3
FUT4 NCAM1 CD38 CD19 MN1 JAK2 CSF3R ABCB1 DEK ETV6 HRAS NRAS GATA2 DCK KRAS TP53 MLF1 DNMT3B MLLT3 ELL CBFA2T3 KAT6A ITGAM HDAC9 AKT1
PRAME ARHGEF1 HLA-C BCR SPI1 CCNA1 AGO2 CEBPE MLLT1 KMT2A ABL1 EZH2 MECOM RARS1 ABCG2 ZBTB16 MLLT10 NUP214 CSF3 USP42 HOXD13 BCL2L1 CD96 SEPTIN6 CSF1R
MNX1 HOXA10 BAX ANXA5 ABCC3 IL2 THPO DDX10 PTPN11 DNMT1 SH3GL1 CDX4 MTOR CD80 XIAP FGFR1 TYRO3 H3-3A H3-3B CREBBP MPL LYZ H3-7 EP300 CDA
CLEC12A DNTT CD86 CD4 KIT PHF23 CASP3 SEPTIN5 STAT3 MLLT11 GSTT4 GSTT1 HLA-A MVP KLRK1 CSF2RA BIRC5 TRIB1 GSTM1 PDGFRB HOXA5 NCOA2 MLLT6 CXCL12 AURKB
PBX3 HSP90AA1 MSI2 ITGB3 FLT1 CBFA2T2 CD22 PRDM16 BCL2L11 MYB ASRGL1 TRIB2 LYN SRSF2 SEPTIN9 HOXB3 CDKN2A MIR223 CD44 BRPF1 CD5 EIF4E MDM2 PBX1 CD58
CD83 PLAGL2 RPS14 SRC ZMYM2 HOXA4 RAD51 MAP3K20 CDKN2B ZNF496 IKZF1 CHL1 TCF3 KITLG TNF ID4 JUN U2AF1 ITGA5 MIR10A CEBPG FXYD5 BCOR BCL2 ZRSR2
TNFSF10 BMI1 NOMO1 XRCC3 ABCB9 PDGFRA HOXB4 ELF4 FUS CD68 GMPS NCR1 KIR2DL1 KDR EIF4EBP1 BRD4 GFI1 PROM1 KIR3DL2 IL3RA IRF8 TLE4 KDM6A ERF EGR1
HOXA6 CD9 NCOR1 PSMA7 HDAC1 CEBPZ TAL1 RET ITGAL NT5C2 EVPL CBL KAT6B SLC29A1 CD36 HEMGN SULT2B1 SCARB2 NOTCH1 PML ARHGEF12 TERT PHF6 GP1BA RBM15
FANCA PICALM HOXA13 PLCB1 CALR ITGA4 HOXA11 CXCR4 SSX2IP SETBP1 ZFP36L2 CASP8 CILK1 BCL2L10 SOX4 CTNNA1 MRTFA NSD3 HIC1 TFRC CDKN1A CD200 PIM2 CEBPD HEXIM1
SCARB1 ICAM1 CHEK1 DIABLO HOXB8 ZNF384 FIP1L1 HOXC11 IRF2 CD47 HOXC13 SALL4 ABCC1 BCORL1 PAX5 TOP2B NF1 CENPU CENPV FANCC CD40 NRP1 PIK3CD HCK VEGFA
CDK2 ULBP2 DNAJC2 CREB1 PSIP1 CDKN1B HMMR STAT1 TET1 GSTP1 RPN1 BRD1 CDX2 AFDN SYK XPO1 KDM5A PTEN ATM ULBP1 DOT1L GLIPR1 CASP9 GSTA1 C19orf48P
CDK6 EAF2 CBFB THY1 RASGRP1 PBX2 TOP1 ELN ALPG ALPP ALPL ETS1 LCK AVEN ZNF687 LEUTX KIAA1549L ZC3H15 TTC5 PTPA STAT5A SMC1A GFI1B HSPA4 FZD9
CCND3 RAP1GDS1 CD276 ERCC2 LEF1 SUZ12 TOP2A DLX4 KMT2E KDM1A PARP1 POLR1B ZRSR2P1 SLC61A1 TRMT5 HAUS1 L3MBTL4 TUBGCP2 NT5DC3 KDM2B CCND1 WT1-AS DAPK1 ANGPT1 MYC
PTPN6 TAF15 VIM FASLG FN1 IL2RG GSTA2 SMC3 IL4 GAB2 HCLS1 RNF217 CNOT6L QNG1 ARL8B ERG NR4A3 BEX2 FGFR1OP2 CCNA2 GSTA3 PLAUR SAMD9L GSTA4 YJU2
RUNX3 KIR2DL3 HOXB6 COMMD3 TNFSF9 ACTB RAD21 FANCF CD52 MIR17 GLIS2 ZNF19 ZFP1 JADE3 FANCL AFF1 ETS2 HOXB2 AXL ABCA3 STAG2 MAPK8 HOMER3 NT5C3A SETMAR
CRYZ PIGA WEE1 ZNF23 IL2RA ITGA2B CLEC4C DDX41 WDR76 ACTG1 CREB3L4 VEGFC IFNA1 GYPA ELL2 IGHV3-30 PLK1 SBDS IFNG HK3 CCNE2 JAK3 HDAC6 LHFPL2 PLK2
JAG1 MATK ELANE JAK1 ZHX2 CD48 SET APAF1 TM9SF4 NT5E IDNK RMI1 RUNX2 SHMT2 YTHDF2 ZNF45 CHAF1B CUX1 SFRP1 RPS6KB1 HACD4 UEVLD XRCC1 ASNS ZCRB1
IL1B DDX18 NFRKB FANCD2 H2AX GASK1B ZC3H18 MRPS7 PRKDC CEP170B FGF2 LMO2 GZMB LINC02914 PGK1 MIRLET7A3 ARHGAP26 LGALS4 ID1 PASD1 MTHFR RAPGEF1 SH3D19 IL6 PRDX4
BIRC2 THAP12 IRF1 IDO1 HAX1 PIDD1 SOCS2 AURKA CDK1 SIGLEC9 NAT9 STAT5B COL18A1 CXXC5 SETD3 BCL2A1 CREBL2 CT45A3 CT45A2 NUMB BAGE2 TET3 CCR7 NRIP3 NSD1
MNDA ZNF382 NUSAP1 CD79A CCL3 CNOT6 TCL1A HOXB7 RHEBL1 CARS1 MIRLET7B PREB PLEK AMT GPR15 BIRC6 DUSP4 DCTD KIR3DL1 VAV1 RCC1 CD226 HLX SFRP5 ERAS
EPOR FRYL MMP9 PPP1R16B MKNK2 NEBL NKX6-2 UCHL5 FRA10AC1 ANPEP PGM1 ACP3 CCND2 BRCA2 GBX1 SMAP1 REM2 SCML2 PAX2 MLKL SFRP2 ATP6V1D AIFM1 LTK AEBP2
CPEB1 SIGLEC14 PRKN PRRX2 RARG SPHKAP INPP5D HOXD11 LTF HDAC3 LYL1 IL11 TPMT ZNF32 TGFB1 MICA PTK7 BUB1 CHIC2 PTPRC DAPK2 CSF2RB CD14 NPM2 ABL2
CEBPB ASXL2 BRIP1 RPL23 SPAG6 ADA CTLA4 TNFSF8 WIPI2 HECW2 BEX1 CD24 NR4A1 SRSF11 GSTM5 LAMP1 TSN ANGPT2 PRTN3 CTSG IL15 NAAA NME2 SAMD9 PRRX1
SERPINB10 RAC1 AKAP12 HLA-B VSIR IL27RA SPTSSB HBA2 RRM2 KSR2 TAF4 GNAI3 HBA1 TNFRSF1A SEPTIN11 PDS5A SMG1 EPS15 SRI SFRP4 CBY3 BLNK DNAJC1 APP PRUNE1
SLC29A2 VENTX CASP6 NME1-NME2 IER5 KCNK15 KLF1 USP40 ZER1 RASEF TRIB3 ESM1 CTDSPL ABCC4 MYH1 LLGL1 GAPDH SH2B3 PAXBP1 ELL3 ABTB1 RGMA MAPK1 TARP PKMYT1
MANSC1 CDC25B MCF2 KLF4 MYEOV NUP88 BCL11A RNF144B IL24 SELL CROCC HPGDS CDK4 ARHGAP25 ZKSCAN7 ABI2 PI3 PDCD7 CTRC BLVRB DLEU2L KCNH6 ITGA6 IGLV2-8 RAC3
JARID2 CIBAR1 UPK3B MYBL2 NUMA1 SNRPA1 CD200R1 PVR CD40LG SLC5A7 ULBP3 CDH13 HOPX DAXX FGR IL1RAP DECR1 CIP2A ESPL1 GPRC5D GABARAPL2 VDR CABCOCO1 RUVBL1 KAT5
NOL4L SCN4A FHIT PARP8 ANG EIF2AK3 POU4F1 MMP2 CACNG8 CYP1A1 RASGEF1B TLE1 ORC5 KLF5 CIB1 RBBP4 FLT4 DICER1 CRP PF4 DUSP10 TLE5 KNL1 HOXB5 USP14
STAC EPS8 PTS MX2 H4C5 H4C15 H4C3 H4C1 H4C2 H4C4 H4C8 H4C6 H4C9 H4C11 H4C12 H4C14 PRIMA1 GMPR HSPA4L PRKAR2A H4C13 H4C16 PLSCR1 ZNF296 ILDR1
FAM3A CDH7 DLGAP5 PIK3C3 RBM6 ANKRD28 ELMO1 ALB ABCB8 RPSA PTPN3 USO1 SMO CCNT2 TRIP12 CNOT7 EYA3 DDX43 FOLR2 CD2AP MIR145 KLRC1 LLGL2 TYMS RPTOR
ARIH2 FCGR1A PCNT WDR83 IGF1R EPHA4 DDX6 PRF1 ROPN1 MEX3D BTG1 MIR222 MIR100 SLC6A15 MNAT1 RUVBL2 CDKN2D TP53I3 KLRD1 SHKBP1 PIM1 CBX5 PRMT1 TYK2 F3
BCL2L12 RMDN3 DUSP7 MEAF6 DIAPH1 ANXA2 MKNK1 DOCK6 FBXW7 POLR2A SUV39H1 REM1 SOCS3 DUSP16 RABGAP1L KIR2DL2 MAML1 PELO GNG11 ARID5B ADGRA3 CREB3 CDX1 FOXP3 CBS
SLC28A1 CBR1 SLA ST3GAL2 BCL2L14 BRCA1 TNFRSF1B L3MBTL1 PTPN12 ATP1A1-AS1 S100A9 FOS XRN2 CCNB1 LILRA4 TNFAIP2 ZDHHC14 RAB20 PPP1R15B PTPN4 BABAM2 ARHGAP32 SCARA3 GAS6 FAXDC2
RORC OIP5 SRPRA P2RX5 DDR1 RASA3
